Phenotype: Abnormal lymph node morphology
Species: Homo sapiens
Database: Human Phenotype Ontology gene annotations
Description: A structural lymph node abnormality.
Identifier: HP:0002733
Synonyms: Abnormal lymph node histology; Abnormality of the lymph nodes
Parent terms: is a Abnormality of the lymphatic system
Child terms with annotated genes: Lymphadenopathy (261); Lymph node hypoplasia (5); Lymphadenitis (20); Absence of lymph node germinal center (6); Abnormality of mesenteric lymph nodes (1); Absent peripheral lymph nodes in presence of infection (3)

Genes with this phenotype in their diseases (8):
- FERMT3 (FERM domain containing kindlin 3): leukocyte adhesion deficiency 3 (OMIM:612840)
- BTNL2 (butyrophilin like 2): Sarcoidosis (ORPHA:797, occasional)
- HLA-DRB1 (major histocompatibility complex, class II, DR beta 1): Sarcoidosis (ORPHA:797, occasional)
- HABP2 (hyaluronan binding protein 2): Familial papillary or follicular thyroid carcinoma (ORPHA:319487, frequent)
- FOXE1 (forkhead box E1): Familial papillary or follicular thyroid carcinoma (ORPHA:319487, frequent)
- MINPP1 (multiple inositol-polyphosphate phosphatase 1): Familial papillary or follicular thyroid carcinoma (ORPHA:319487, frequent)
- MYC (MYC proto-oncogene, bHLH transcription factor): Burkitt lymphoma (ORPHA:543, occasional)
- ZAP70 (zeta chain of T cell receptor associated protein kinase 70): Combined immunodeficiency due to ZAP70 deficiency (ORPHA:911, occasional)

Further genes annotated to more specific terms (269):
FOXP1, PSMB10, PNP, IRF2BP2, ALK, SOCS1, ABCA1, STAT1, H19, KRAS, NCF4, PSMG2, PTPN22, MIF, DCLRE1C, UBE2L3, PALLD, SHARPIN, OTULIN, YARS1, WWOX, ADA, MAGT1, IL2RG, MYCN,
CASP10, NFKBIA, FCHO1, FCGR2B, ERBB2, ASAH1, EIF2AK4, PIK3R1, SNX10, RNF168, CD40LG, IRF5, HLA-DPB1, LIG4, HACE1, BCL6, TNIP1, CD70, WT1, ACP5, RIPK1, ZNFX1, TNFRSF9, CYBB, STING1,
GINS1, SP110, PTPRC, RBCK1, LIN28B, NFATC2, GPC3, ARPC1B, ANKRD55, SLC29A3, LAT, STXBP2, TLR7, RNU4ATAC, LCAT, RASGRP1, KLRC4, PRKAR1A, PRKCD, PIK3CD, EPHB4, IGHG1, MCM4, TCIRG1, IL23R,
BCL10, PML, RARA, BAP1, RAG2, SDHB, RNF6, NBN, MCTS1, OSTM1, BRCA1, CTR9, IRF1, TNFRSF13C, LMO1, CD28, PIK3CG, SDHA, PXK, SMAD4, STAT2, CD4, KIT, TRIP13, IFNGR1,
MAP2K1, CD40, PTPN2, PDGFB, IL2RA, SPP1, LRBA, CHD7, POMP, TPP2, GATA2, TRAC, IRAK1, DNASE1, NPM1, FOXP3, IL12A, TNFRSF1B, PLD4, NUMA1, JAK2, IRF4, AGR2, ELANE, BIRC3,
PSMB8, HMOX1, IL12A-AS1, RMRP, DLEC1, TRIM28, XIAP, ATRX, NUDCD3, UBAC2, IL6, AICDA, SRSF2, RAB27A, PHOX2B, FCGR3B, LYST, TNFAIP3, TNFRSF1A, NCF2, RAG1, UNC13D, PTCRA, CALR, MEFV,
CTLA4, PSTPIP1, CDKN2A, MALT1, TERT, NRAS, TNFSF11, TRAF3, RABL3, CR2, STIM1, RC3H1, TNFSF4, ICOS, IKZF2, TSC1, PLCG1, AK2, TET2, CD247, CLCN7, POU6F2, BRCA2, CCR1, P4HA2,
STAT3, BLK, SYK, TNFRSF13B, NOD2, CARD9, ZBTB16, KIAA0319L, ETS1, CBL, TGFBR2, IKBKG, NABP1, CCND1, TBL1XR1, ITGAM, PDCD1, NLRP12, ISG15, CD27, C4B, IL10, FIP1L1, DNASE1L3, MECP2,
STAT4, PALB2, ERAP1, IGH, EWSR1, BCL2, IL2RB, SH2D1A, FAT4, SH3BP2, BCOR, IL7R, UNG, SAT1, CYBA, CASP8, REST, IL12RB1, WDR1, IL6ST, ASXL1, PRF1, PSMB4, RFX5, NCF1,
ADA2, MVK, DEF6, NCKAP1L, BTK, RUNX1, TBK1, ITPR3, DIS3L2, C4A, MYD88, COL1A1, TREX1, SMPD1, ADAMTS3, NLRP3, SDHC, JAZF1, SDHD, TLR4, LACC1, CTNNBL1, CCBE1, IRF8, JAK3,
STAT5B, HLA-B, FASLG, TSC2, RAC2, TLR8, TP53, CD19, FAS, IFIH1, MPL, POLD3, ITK, CYBC1, ATM, FOXN1, BANK1, STX11, CXCR4
